# phosphatidylinositol-3,4,5-trisphosphate binding

Organism: Canis lupus familiaris
Source: Gene Ontology annotations
Aspect: molecular function
Evidence codes: IBA biological aspect of ancestor; IEA electronic annotation

Binding to phosphatidylinositol-3,4,5-trisphosphate, a derivative of phosphatidylinositol in which the inositol ring is phosphorylated at the 3', 4' and 5' positions.

Genes annotated directly (4):
- ADAP1 (ArfGAP with dual PH domains 1): enables, IBA; IEA
- ADAP2 (ArfGAP with dual PH domains 2): enables, IBA; IEA
- ARAP1 (ArfGAP with RhoGAP domain, ankyrin repeat and PH domain 1): enables, IEA; IBA
- ARAP3 (ArfGAP with RhoGAP domain, ankyrin repeat and PH domain 3): enables, IEA; IBA

Genes annotated directly: enables, IEA (23):
GBF1, ARHGAP9, ZFYVE1, MYO10, OGT, RAG2, PLA2G4E, ARRB1, FCHSD2, ARRB2, PHLDA3, IQGAP1, FERMT2, CYTH3, RS1, BTK, JPH2, ARAP2, PIRT, MYO1G, HIP1R, ZFYVE16, RACGAP1

Identifier: GO:0005547
Synonyms: PIP3 binding
Parent terms: is a anion binding; is a phosphatidylinositol phosphate binding
